Set: AT-7519
Species: Homo sapiens
Database: KEA3, KinomeScan library
Content: kinases bound by a drug in KINOMEscan assays

Kinases bound (9):
CDK11A CDK11B CDK13 CDK16 CDK17 CDK7 CDK9 CDKL5 CILK1
